glycine N-choloyltransferase activity
Rattus norvegicus, Gene Ontology annotations

Catalysis of the reaction: choloyl-CoA + glycine = CoA + glycocholate.

Identifier: GO:0047963
Parent terms: is a acyltransferase activity, transferring groups other than amino-acyl groups
Aspect: molecular function
Evidence codes: IDA direct assay; IEA electronic annotation; ISO sequence orthology

Genes annotated directly (1):
- Baat (bile acid CoA:amino acid N-acyltransferase): enables, IDA PMID:12951368; IDA PMID:624713; IEA; ISO
